# oligosaccharyltransferase complex binding

Organism: Dictyostelium discoideum
Source: Gene Ontology annotations
Aspect: molecular function
Evidence codes: IBA biological aspect of ancestor

Binding to an oligosaccharyltransferase complex.

Genes annotated directly (1):
- DDB_G0288325 (UPF0197 transmembrane protein): enables, IBA

Identifier: GO:0062062
Parent terms: is a protein-containing complex binding
